# IKZF3 (IKAROS family zinc finger 3)

Organism: Homo sapiens
Source: ChEA3 tissue library, retina
Content: genes co-expressed with the factor in samples of this tissue

Co-expressed genes (300):
ITK, UGT1A1, PLA2G4D, KLK2, PCDHB1, PPP5D1P, SLC14A2, SHISAL2A, AL596220.1, MYCBPAP, TPH2, ANKS4B, AL354828.1, GDPGP1, RP5-1000K24.2, SCML4, LST1, TMEM213, IL12RB1, ASB4, SLC19A3, CCL5, ATP5MGL, MS4A10, MACC1,
LHFPL5, RNF125, TMEM78, TMC2, CORIN, DNASE1L3, FFAR2, CD180, MGAT4C, CYLC2, ANKLE1, CD226, TMEM236, FFAR4, AC073065.3, ZC3H12D, STRC, MX2, PLA2G7, CHST12, AGBL1, SPATA17, KRT26, BTNL9, KLRK1,
RHOH, C10orf53, MOGAT3, IQCF1, USP17L11, RPL3L, SUCLG2P4, RP11-307A17.2, RP11-15G8.1, TAC4, ANKRD20A3P, RP11-58E21.1, GOLGA2P11, IGFL2, OR7A5, CCL22, FAM169BP, TARM1, SPC25, ACSM2B, AC079753.4, FAM221A, FCN1, TECRL, PPIAL4G,
FBXO24, GALR1, LINC02898, SYCP1, OR11A1, RGS13, POTEC, EFCAB11, FAM153B, HERC2P5, TMPRSS13, LRRC74B, PLIN5, MEFV, NLRP11, LCN15, CCDC162P, SCIMP, SLC35E3, C5AR2, HTR3B, MROH7, EYA3, ADAM29, HERC2P8,
MARK2P4, ELAPOR1, SLC11A1, FAM120C, ATP10B, NXNL2, VWA3B, SLC38A6, CEACAM22P, DNAH12, HYKK, KIR3DX1, ALG11, RP11-104C4.6, NOS1, NECTIN4-AS1, CFAP251, AC156455.2, TRAPPC3L, TMPRSS11BNL, CCNYL2, RP11-551L14.4, SH2D3A, RP11-153M7.3, ADH4,
C4orf36, TOGARAM2, MUCL3, RP11-402K9.1, IL36B, C2orf81, GNRHR2, RP11-74M13.4, MC2R, GPX6, MTCO3P17, CTCFL, RP11-159F24.2, FAM153CP, ACKR2, CCL16, GTSF1, MRPS17P1, KLHL6, CCR4, RP11-157L3.11, CCT6B, IDO2, LPO, MS4A2,
CHMP1B2P, BX004987.1, ERVW-1, RP11-346I3.2, VNN3P, ANKRD20A19P, TRPV3, CTD-3088G3.8, KCNMB1, CPN2, TPM4P1, RP3-499B10.3, ANKEF1, TCAF2, CCDC122, AC004980.9, OR7E94P, ATAD3C, KCNJ6, SCRG1, CATSPERB, TSLIG3C, USHBP1, UGT2B15, CTC-281F24.3,
RP11-229P13.2, DUX4, FPGT-TNNI3K, ABO, ACSM5P1, ITIH6, KCNJ15, RP3-454G6.2, CYB5R4, RP11-286N22.8, KCTD19, AC009299.4, PCDHA4, SHOX, FAM180B, PIK3C2G, DNAH3, KIAA2012, GPR82, NLRP8, GOLGA6L2, LECT2, POU2AF1, SLC9A4, RP11-9J18.1,
CFAP54, NCKAP1L, FUT2, REXO1L1P, RP11-368M16.3, UGT2A1, AL023806.1, MCM9, ZNF556, CFAP69, SIGLEC10, TRIM73, CLLU1, RP11-421K23.1, OR1C1, CFAP74, ACSM2A, RP11-169D4.4, CYP1A2, MTND4P23, SPINK9, SLC44A3-AS1, AC005281.1, LAIR1, ARL11,
POTEI, RP11-2I17.1, ITGAL, GLIPR1L2, HELB, BTBD19, CYP4F3, MCPH1, ACSF3, HSH2D, WFDC11, PRRG3, DAPK2, LPAL2, BST1, SIGLEC8, DYNAP, RP11-693N9.2, IL21R, RP11-492D6.3, KLF8, MTCO1P1, FAM124B, HSP90AB7P, TMEM105,
GRAMD4P3, ALPK1, XAF1, ZNF675, WHAMMP2, NAALADL2, DELEC1, COL6A5, IQCF3, IFIT2, GYG2P1, AC016712.1, EXOC3L4, RPL23AP82, LRRC77P, ZNF396, AC092933.4, SHC4, ZNF665, C5AR1, CD1A, KLHL33, SKINT1L, TREML2, APELA,
ZNF670-ZNF695, EPPIN, HLA-F, KIF6, ANKRD30B, AL356289.1, ADCY4, AICDA, APOL4, F2RL3, PGBD2, MYLK3, HNRNPA1P54, B4GALNT2, FBXO15, AL049794.1, FBXO40, TMEM116, CAPS, OTOA, GSTO2, HNRNPA1P23, TNFRSF9, ZNF571, ACP3
